Organism: Macaca mulatta
Source: Gene Ontology annotations
Aspect: molecular function
Evidence codes: IBA biological aspect of ancestor; IEA electronic annotation

Genes annotated directly (2):
- ADH5 (alcohol dehydrogenase 5 (class III), chi polypeptide): enables, IEA; IBA
- ADH4 (alcohol dehydrogenase 4 (class II), pi polypeptide): enables, IBA

GO term: S-(hydroxymethyl)glutathione dehydrogenase [NAD(P)+] activity
Catalysis of the reaction: S-(hydroxymethyl)glutathione + NAD(P)+ = S-formylglutathione + NAD(P)H + H+.
Identifier: GO:0051903
Parent terms: is a oxidoreductase activity, acting on the CH-OH group of donors, NAD or NADP as acceptor
Child terms with annotated genes: S-(hydroxymethyl)glutathione dehydrogenase (NADP+) activity (1); S-(hydroxymethyl)glutathione dehydrogenase (NAD+) activity (1)
